Organism: Saccharomyces cerevisiae
Source: YeastEnrichr library WikiPathways 2018
Set type: genes taking part in a curated pathway

Genes (41):
RPG1, TIF5, SUI2, TEF1, TIF1, TIF2, EFT1, TIF4631, FIR1, GCD2, TIF6, GCD11, SUI1, GCD6, GCD10, TIF34, EFT2, CAF20, PRT1, ANB1, HCR1, FUN12, HYP2, GCD7, TIF11,
TIF3, EFB1, CDC33, GCN3, GCD1, TIF4632, CLU1, SUP45, IFM1, CAM1, NIP1, TEF4, SUI3, SUP35, TIF35, TEF2

Set: Translation Factors WP32
